EMD-92
Homo sapiens, Probes & Drugs

Targets (12):
- CLK4 (CDC like kinase 4): biochemical pActivity 8.22; cellular pActivity 8.22
- DYRK1B (dual specificity tyrosine phosphorylation regulated kinase 1B): biochemical pActivity 9.0; cellular pActivity 8.1
- CLK3 (CDC like kinase 3): cellular pActivity 6.09
- CDK5R1 (cyclin dependent kinase 5 regulatory subunit 1): cellular pActivity 6.61
- DYRK4 (dual specificity tyrosine phosphorylation regulated kinase 4): biochemical pActivity 6.93; cellular pActivity 6.93
- DYRK3 (dual specificity tyrosine phosphorylation regulated kinase 3): biochemical pActivity 7.72; cellular pActivity 7.7
- CLK1 (CDC like kinase 1): biochemical pActivity 8.58; cellular pActivity 8.04
- CLK2 (CDC like kinase 2): cellular pActivity 9.22
- GSK3B (glycogen synthase kinase 3 beta): biochemical pActivity 5.75; cellular pActivity 5.38
- DYRK2 (dual specificity tyrosine phosphorylation regulated kinase 2): biochemical pActivity 7.4; cellular pActivity 7.4
- DYRK1A (dual specificity tyrosine phosphorylation regulated kinase 1A): biochemical pActivity 9.0; cellular pActivity 8.92
- CDK5 (cyclin dependent kinase 5): cellular pActivity 6.61
